microRNA set: UCAUCCU
Species: Gallus gallus
Database: miEAA, miRBase Seed family mature

microRNAs (2):
gga-miR-12243-5p, gga-miR-7448-5p
